# BIOCARTA_ECM_PATHWAY

Organism: Mus musculus
Source: MSigDB 2026.2.Mm, BioCarta pathways

Erk and PI-3 Kinase Are Necessary for Collagen Binding in Corneal Epithelia. Activation of the MAPK kinase pathway has been identified as a mechanism that integrins use to regulate gene expression leading to cell shape changes during cell spreading or migration Epithelial cells respond to extracellular matrix (ECM) cause integrin-mediated FAK phosphorylation that in turn phosphorylates the surrounding proteins (paxillin, Fyn/shc, and src) and leads to signal amplification. FAK also binds PI-3 kinase and is upstream of the MAP kinase pathway. When MAPkinase or PI-3 kinase was inhibited, actin reorganization was blocked. Src phosphorylates p190RhoGAP, inactivating its GAP function that may allow RhoGTP to stay active longer, promoting further signal amplification. Activated RhoGTP binds to downstream kinases such as Rho-associated coiled coil-containing protein kinase (p160ROCK) and p140 diaphanous (p140Dia) to increase actin polymerization and contraction. Actin reorganization assists integrin clustering, allowing more ECM binding that increase FAK phosphorylation and other signal transduction events.

Members (21):
Raf1, Hras, Shc1, Rock1, Pfn1, Mylk, Arhgap5, Pik3r1, Pik3cg, Gsn, Pik3ca, Myl2, Tln1, Mapk1, Mapk3, Map2k1, Itgb1, Itga1, Fyn, Diaph1, Rhoa
